spinocerebellar ataxia 11
Xenopus laevis, Alliance of Genome Resources disease annotations

An autosomal dominant cerebellar ataxia that is characterized by ataxia, nystagmus, pyramidal abnormalities and peripheral neuropathy, has material basis in mutation in the TTBK2 gene.

Identifier: DOID:0050961
Synonyms: SCA11; spinocerebellar ataxia type 11; TTBK2-related condition
Parent terms: is a autosomal dominant cerebellar ataxia
Evidence codes: IEA electronic annotation

Associated genes (2):
- ttbk2.L (tau tubulin kinase 2 L homeolog): implicated via orthology, IEA based on TTBK2 (Hsa)
- ttbk2.S (tau tubulin kinase 2 S homeolog): implicated via orthology, IEA based on TTBK2 (Hsa)
